Organism: Mus musculus
Source: Gene Ontology annotations
Aspect: biological process
Evidence codes: IDA direct assay; IEA electronic annotation; IMP mutant phenotype; ISO sequence orthology; ISS sequence or structural similarity

Genes annotated directly (13):
- Bcl3 (B cell leukemia/lymphoma 3): acts upstream of or within, IMP PMID:9009202
- Cd81 (CD81 antigen): involved in, ISS; IEA; ISO
- Exo1 (exonuclease 1): acts upstream of or within, IMP PMID:14716311
- Fcmr (Fc fragment of IgM receptor): involved in, IMP PMID:22988094
- Igha (immunoglobulin heavy constant alpha): acts upstream of or within, IDA PMID:14988498; IDA PMID:16492738; IDA PMID:8566034
- Ighe (Immunoglobulin heavy constant epsilon): acts upstream of or within, IDA PMID:8041705; IDA PMID:8566034
- Ighg1 (immunoglobulin heavy constant gamma 1 (G1m marker)): acts upstream of or within, IDA PMID:11057672; IDA PMID:14988498; IDA PMID:15692051; IDA PMID:16492738; 3 more
- Ighg2a (immunoglobulin heavy constant gamma 2A): acts upstream of or within, IDA PMID:16492738
- Ighg2b (immunoglobulin heavy constant gamma 2B): acts upstream of or within, IDA PMID:14988498; IDA PMID:16492738; IDA PMID:8041705
- Ighg2c (immunoglobulin heavy constant gamma 2C): acts upstream of or within, IDA PMID:11057672; IDA PMID:9834074
- Ighg3 (Immunoglobulin heavy constant gamma 3): acts upstream of or within, IDA PMID:14988498; IDA PMID:16492738
- Ighm (immunoglobulin heavy constant mu): acts upstream of or within, IDA PMID:14988498; IDA PMID:8041705; IDA PMID:8566034
- Zp3 (zona pellucida glycoprotein 3): involved in, IDA PMID:20382503

Further genes annotated to more specific terms (15):
C1qa, C1rb, Crp, AI182371, C2, C1qc, Hc, C4b, C1qb, C1s1, C1ra, C3, C1s2, C4a, Ighg

GO term: humoral immune response mediated by circulating immunoglobulin
An immune response dependent upon secreted immunoglobulin. An example of this process is found in Mus musculus.
Identifier: GO:0002455
Synonyms: circulating antibody mediated immune response; circulating immunoglobulin mediated immune response; humoral immune response mediated by circulating antibody
Parent terms: is a humoral immune response; is a immunoglobulin mediated immune response
Child terms with annotated genes: complement activation, classical pathway (23)
